digestive tract mesoderm development
Danio rerio, FishEnrichr library Phenotype GeneRIF

Set type: genes linked to the term through PubMed papers that mention both

Genes (13):
- lamb1a (laminin subunit beta 1a)
- wnt11 (wingless-type MMTV integration site family, member 11)
- gata4 (GATA binding protein 4)
- stmn2b (stathmin 2b)
- fgf10a (fibroblast growth factor 10a)
- ihha (Indian hedgehog signaling molecule a)
- fgf20b (fibroblast growth factor 20b)
- fgf8a (fibroblast growth factor 8a)
- pax3b (paired box 3b)
- tbx1 (T-box transcription factor 1)
- mgaa (MAX dimerization protein MGA a)
- fgf3 (fibroblast growth factor 3)
- aqp8a.1 (aquaporin 8a, tandem duplicate 1)
